Biotinidase Deficiency
Rattus norvegicus, SMPDB, Enrichment Map gene sets

Identifier: SMP0000174
Note: members projected from human orthologs

Genes (3):
Acacb, Btd, Hlcs
